Set: cellular carbohydrate metabolic process
Species: Homo sapiens
Database: Harmonizome dataset GO Biological Process Annotations 2015
Description: The chemical reactions and pathways involving carbohydrates, any of a group of organic compounds based of the general formula Cx(H2O)y, as carried out by individual cells. (Gene Ontology, GO_0044262)
Link: http://amigo.geneontology.org/amigo/term/GO:0044262
Set type: biological process

Genes (153):
ABHD10, ACLY, ADRB1, AGL, AKT1, AKT2, ALG1, ALG6, ALG8, ANGPTL3, B3GNT1, B3GNT2, B3GNT3, B3GNT4, B3GNT8, B4GALT1, BPNT2, COQ2, COQ3, CPS1, CS, CSGALNACT1, CSGALNACT2, DGAT2, ENOSF1,
EXT1, EXT2, G6PC1, GAA, GAL3ST3, GALK1, GALK2, GBE1, GCK, GDE1, GDPD1, GDPD2, GDPD3, GDPD4, GDPD5, GK, GK2, GK5, GLB1, GNE, GNMT, GNPTAB, GNPTG, GOT1, GPD2,
GSK3A, GSK3B, GYG1, GYG2, GYS1, GYS2, HAS1, HAS2, HAS3, HK1, HK2, HK3, HKDC1, IDH1, IDH2, IDNK, IDUA, IL6ST, IMPA1, IMPA2, INPP5E, INPP5K, IPPK, ISYNA1, ITPKA,
KHK, LALBA, LDHA, LDHAL6A, LDHAL6B, LDHB, LDHC, LEP, MANBA, MDH1, MDH2, MECP2, MGAM, MIOX, MOGAT1, MOGAT2, MOGAT3, MTMR2, MTMR7, NAGK, NANS, NHLRC1, NR1D1, PCDH12, PCK1,
PER2, PFKFB1, PFKFB2, PFKFB3, PFKFB4, PFKL, PFKM, PFKP, PGD, PGM1, PGM2, PGM2L1, PGM5, PHKA1, PHKA2, PHKB, PHKG1, PHKG2, POMK, PPIP5K1, PPIP5K2, PPP1CA, PPP1CB, PPP1CC, PPP1R1A,
PPP1R2, PPP1R3A, PPP1R3B, PPP1R3C, PPP1R3D, PPP1R3E, PRKAG2, PRKAG3, PTEN, PTPMT1, PYGB, PYGL, PYGM, RBKS, RPE, RPS27A, SORD, STK40, SYNJ1, TCF7L2, TKFC, TREH, UBA52, UBB, UBC,
UEVLD, UGP2, XYLB
